Compound: FIDAXOMICIN
Species: Homo sapiens
Database: Probes & Drugs

Targets (13):
- ADORA3 (adenosine A3 receptor): biochemical pActivity 4.77
- AR (androgen receptor): biochemical pActivity 4.6
- CCKBR (cholecystokinin B receptor): biochemical pActivity 5.1
- HTR2A (5-hydroxytryptamine receptor 2A): cellular pActivity 4.75
- PGR (progesterone receptor): biochemical pActivity 4.95
- PTGS2 (prostaglandin-endoperoxide synthase 2): biochemical pActivity 4.88
- RPOA: inhibitor; drug target
- RPOB: inhibitor; drug target
- RPOC: inhibitor; drug target
- RPOZ: inhibitor; drug target
- SIGA1: inhibitor
- SLC29A1 (solute carrier family 29 member 1 (Augustine blood group)): biochemical pActivity 5.44
- TACR1 (tachykinin receptor 1): biochemical pActivity 5.23
